Organism: Homo sapiens
Source: Rat Genome Database disease ontology annotations
Evidence codes: ISO sequence orthology

Genes annotated directly (1):
- PTGER2 (prostaglandin E receptor 2): ISO PMID:25059824

Disease: Esophageal Ulcer
A rare form of gastrointestinal ulcer.
Identifier: DOID:9008497
Parent terms: is a peptic esophagitis; is a gastroesophageal reflux disease
